Gene list: muscular disease
Species: Homo sapiens
Database: Harmonizome dataset DISEASES Curated Gene-Disease Association Evidence Scores
Description: A musculoskeletal system disease that affects the muscles. (Human Disease Ontology, DOID_0080000)
Set type: disease
Association: gene-disease associations by integrating evidence from manual literature curation
Measurement: association by literature curation

Genes (189):
AARS1, AARS2, ABCC9, ACADVL, ACTA1, ACTC1, ACTN2, AGK, AGRN, AIFM1, ANKRD1, ANO5, ATP2A1, B3GALNT2, B3GNT1, BAG3, BIN1, BRAF, BSCL2, CACNA1A, CACNA1S, CACNB4, CALR3, CAPN3, CAV3,
CFL2, CHAT, CHRNA1, CHRNB1, CHRND, CHRNE, CLCN1, CNBP, COL6A1, COL6A2, COL6A3, COLQ, CRPPA, CRYAB, CSRP3, CTNNA3, DAG1, DES, DHTKD1, DMD, DMPK, DNA2, DNAJB6, DNAJC19, DNM2,
DOK7, DPAGT1, DPM1, DPM2, DPM3, DSC2, DSG2, DSP, DYNC1H1, DYSF, EGR2, EMD, EYA4, FGD4, FIG4, FKRP, FKTN, FLNC, GARS1, GATA4, GATAD1, GDAP1, GFPT1, GJA5, GJB1,
GMPPB, GNB4, H2AC11, HK1, HSPB1, HSPB8, INF2, ITGA7, JPH2, JUP, KARS1, KBTBD13, KCNA1, KIF1B, KLHL40, KRAS, LAMA2, LAMA4, LARGE1, LDB3, LITAF, LMNA, LRSAM1, MAP2K1, MAP2K2,
MED25, MFN2, MGME1, MPZ, MTMR2, MTO1, MUSK, MYBPC3, MYH6, MYH7, MYL2, MYL3, MYLK2, MYOT, MYOZ2, MYPN, NDRG1, NEB, NEFL, NEXN, NPPA, PABPN1, PDK3, PKP2, PLEC,
PLEKHG5, PLN, PMP22, POLG, POLG2, POMGNT1, POMGNT2, POMK, POMT1, POMT2, PRDM16, PRKAG2, PRPS1, PRX, PSEN1, PSEN2, RAB7A, RAPSN, RBM20, RRM2B, RXYLT1, RYR1, RYR2, SBF1, SBF2,
SCN4A, SCN5A, SCO2, SDHA, SELENON, SGCA, SGCB, SGCD, SGCG, SH3TC2, SLC1A3, SLC25A4, SYNE1, SYNE2, TAFAZZIN, TBX20, TCAP, TGFB3, TMEM43, TMPO, TNNC1, TNNI3, TNNT1, TNNT2, TPM1,
TPM2, TPM3, TRAPPC11, TRIM2, TRIM32, TRPV4, TSFM, TTN, TWNK, TXNDC12, TYMP, VCL, YARS1, ZFPM2
